# PMC7507442 F1

Organism: Homo sapiens
Source: Enrichr library PFOCR Pathways 2023
Set type: genes read from a pathway figure of a published paper
Resource: https://pfocr.wikipathways.org/

Genes (10):
MRE11, BAX, MDM2, SSB, BCL2, FAS, ATR, ATM, RAD1, FADD

Study: PMC7507442
